Milroy Disease
Homo sapiens, Enrichr library DisGeNET

Set type: genes associated with a disease
Resource: https://www.disgenet.org

Genes (37):
- BRAF (B-Raf proto-oncogene, serine/threonine kinase)
- FLT4 (fms related receptor tyrosine kinase 4)
- CKS1B (CDC28 protein kinase regulatory subunit 1B)
- FGFR3 (fibroblast growth factor receptor 3)
- ABCB1 (ATP binding cassette subfamily B member 1)
- GJA1 (gap junction protein alpha 1)
- SAT1 (spermidine/spermine N1-acetyltransferase 1)
- GATA2 (GATA binding protein 2)
- VEGFC (vascular endothelial growth factor C)
- CCND1 (cyclin D1)
- IL6R (interleukin 6 receptor)
- LIM2 (lens intrinsic membrane protein 2)
- CDKN2A (cyclin dependent kinase inhibitor 2A)
- TP53 (tumor protein p53)
- VEGFA (vascular endothelial growth factor A)
- SFRP5 (secreted frizzled related protein 5)
- SFRP1 (secreted frizzled related protein 1)
- BCR (BCR activator of RhoGEF and GTPase)
- RB1 (RB transcriptional corepressor 1)
- IL6 (interleukin 6)
- MDM2 (MDM2 proto-oncogene)
- MAFB (MAF bZIP transcription factor B)
- CRP (C-reactive protein)
- FAS (Fas cell surface death receptor)
- AKT1 (AKT serine/threonine kinase 1)
- PTEN (phosphatase and tensin homolog)
- MYC (MYC proto-oncogene, bHLH transcription factor)
- NCAM1 (neural cell adhesion molecule 1)
- KIF11 (kinesin family member 11)
- CD40 (CD40 molecule)
- GJC2 (gap junction protein gamma 2)
- B2M (beta-2-microglobulin)
- IGH (immunoglobulin heavy locus)
- CD27 (CD27 molecule)
- RASSF1 (Ras association domain family member 1)
- PIEZO1 (piezo type mechanosensitive ion channel component 1 (Er blood group))
- FOXC2 (forkhead box C2)
